Organism: Homo sapiens
Source: Enrichr library BioPlex 2017
Set type: proteins that physically interact with the named protein or belong to its complex
Resource: http://bioplex.hms.harvard.edu/

Genes (13):
- CST1 (cystatin SN)
- QPCTL (glutaminyl-peptide cyclotransferase like)
- CALM3 (calmodulin 3)
- GNRHR (gonadotropin releasing hormone receptor)
- CAMK1 (calcium/calmodulin dependent protein kinase I)
- CAMK1G (calcium/calmodulin dependent protein kinase IG)
- AMY1C (amylase alpha 1C)
- STPG3 (sperm-tail PG-rich repeat containing 3)
- XYLT2 (xylosyltransferase 2)
- MUC7 (mucin 7, secreted)
- CKS2 (CDC28 protein kinase regulatory subunit 2)
- LAMP3 (lysosome associated membrane protein 3)
- ZG16B (zymogen granule protein 16B)

Gene set: CAMK1D
